Gene list: TG(16:0/18:1(9Z)/20:1(11Z))[iso6]
Species: Homo sapiens
Database: Harmonizome dataset HMDB Metabolites of Enzymes
Link: http://www.hmdb.ca/metabolites/HMDB05383
Set type: metabolite
Association: protein-metabolite associations by manual literature curation
Measurement: association by literature curation

Genes (30):
APOC2, CEL, CES1, CPT1A, CPT1B, CPT2, DGAT1, DGAT2, GPAT3, LIPA, LIPC, LIPE, LIPF, LIPG, LPL, MGLL, MOGAT1, MOGAT2, MOGAT3, MTTP, P4HB, PLB1, PLIN4, PNLIP, PNLIPRP1,
PNLIPRP2, PNLIPRP3, PNPLA2, PNPLA3, PNPLA4
